Organism: Homo sapiens
Source: Gene Ontology annotations
Aspect: biological process
Evidence codes: IEA electronic annotation

Genes annotated directly: involved in, IEA (4):
HES5, IRX1, IRX2, IRX3

GO term: specification of loop of Henle identity
The process in which the loop of Henle of the kidney nephron acquires its identity.
Identifier: GO:0072086
Synonyms: specification of intermediate tubule identity
Parent terms: is a specification of nephron tubule identity; part of loop of Henle development
